# VEGF ligand-receptor interactions

Organism: Homo sapiens
Source: miEAA, miRPathDB Reactome mature

microRNAs (5):
hsa-miR-200c-3p, hsa-miR-361-5p, hsa-miR-296-5p, hsa-miR-199a-3p, hsa-miR-200b-3p
